Lentigo maligna melanoma
Homo sapiens, Enrichr library Rare Diseases GeneRIF Gene Lists

Set type: genes associated with a disease
Resource: https://www.ncbi.nlm.nih.gov/gene/about-generif

Genes (22):
ADCY10, MTAP, KIT, MLANA, MMP9, MMP2, NRAS, EGFR, BRAF, CNOT9, PRKAR1A, PTGS2, ESR2, MC1R, SF3B1, CCND1, TIMP1, TERT, MITF, XRCC6, NFE2L2, CD274
